ZNF705D (zinc finger protein 705D)
Homo sapiens, ChEA3 tissue library, innate immunity

Content: genes co-expressed with the factor in samples of this tissue

Co-expressed genes (300):
DUTP3, TSPY13P, ABC13-48559800H2.2, MTATP6P22, RP11-407P15.2, POM121L8P, RP11-1137G4.4, MMP26, GPHB5, RP11-468N14.10, RP11-497J7.1, B3GNTL1P2, TBX10, RP11-285A15.1, RP11-681H10.1, RP4-655L22.4, AC131056.6, RP11-170N16.1, PPP1R11P2, SPATA16, RP11-529A4.4, KRT83, GOLGA2P1, RP11-104C4.2, OR12D3,
ALS2, ELSPBP1, NDUFB10P2, CTC-436K13.4, RPL7L1P5, RP11-397G5.2, OR5AM1P, RP11-227H4.1, RP11-368M16.10, RP11-358N4.3, AC026369.1, DCAF4L2, RP11-80F22.16, SHISA7, RFX6, RP3-366N23.4, PCP4, ZIM2, ASIC2, RP11-434D2.9, GS1-594A7.5, RP5-1125M8.3, RAB22A, GPR179, ASB10,
OR1M1, RP11-294C11.3, KRTAP27-1, NANOGP9, AP000889.1, ZCCHC13, NEU2, NUCLEOLIN, RP11-548K12.12, RP11-25C15.1, CYCSP25, RP11-655G22.2, HNRNPH3, OR5AW1P, GLUD1P9, OR5BL1P, BNIP3P36, LMX1A, GRAMD4P1, RP11-1037D22.1, RP11-112L18.1, BX682235.1, CALB1, SAMD8, RP11-616M22.9,
YTHDC1, SLC22A12, OR2P1P, LAMTOR3P1, LCE1D, AC009541.1, TRAPPC13P1, CHD2, ZMYM2, OR2M1P, RFPL4AP5, RP11-185O21.1, LCE1E, RP11-478L17.1, RP1-92C4.1, ZNF300, SRGNP1, KCNC1, RP11-275O18.1, FRMPD4, RP11-312B18.1, OR13Z1P, RYR2, CTD-2011G17.1, RP11-46D6.4,
TERF2IP, AC114755.3, ST6GALNAC4P1, DTNA, SLC7A15P, UPF2, STH, ZDBF2, FGF14, DSCR4, AC130464.1, SLC2AXP1, IGSF11, RP11-241F15.9, ENPEP, SLC8A2, CC2D2A, GPRIN2, HOXD12, RP11-321E2.6, KAT6A, ASH1L, KMT5B, TVP23CP2, LA16C-349E11.1,
RP11-561N12.6, AC140725.8, RIMS1, KRT16P1, TTC36, STK33, RP11-554L12.3, CCER1, NDST3, LIPG, PRSS3P1, NPM1, UBFD1, PTBP2, KMT2A, SLC12A2, FBXL2, NME5, ACOT12, EPHA5, LUC7L2, PRRT1, ACTR6P1, MYBPHL, ATRNL1,
ZNF644, HDAC2, HNRNPH1, KIF3B, CADM2, RP4-593A12.1, CDR1, NUDT19P4, FREM1, MAGI2, PRKAA2, YLPM1, ZNF804B, ILDR2, PRAMEF25, WFDC9, GABRA1, TNRC6C, OR4K15, EIF3A, ANKRD11, FAT4, GREB1L, MATCAP2, RP11-267C16.2,
RP11-489M13.1, C10orf120, NLGN4Y, RP11-107P7.6, LRRTM1, PRDX3P4, EI24P3, HTR1B, BBOX1, KCNB2, PRAMEF30P, USP7, SRSF10, NCAM2, FER, RIPPLY2, RBMS3, PRR20FP, CCDC169-SOHLH2, SMC3, TSC22D2, NEGR1, LRP6, RABGAP1, WDR17,
CSMD1, ADGRV1, ARMH4, PABPC1, DLGAP1, FRG2LP, RP11-589C21.2, HTR1E, KDM5B, ESF1, NF1, PAPOLB, RTL4, USH1C, GABRB2, RFTN2, CYCSP32, AL139333.1, OTUD3, ZRANB1, WASF1, SETD2, GLRB, CPO, SP5,
GPSM2, RP11-22C8.1, RSF1, TMF1P1, PSMC1P13, OR9G3P, CAVIN4, DNAH10, OR2T6, CFAP91, PCDH8P1, FAM171B, RFX3, MACO1, TP53BP1, VN1R33P, PRKCI, GNL1, FUBP3, PPM1E, TNKS, CRB1, UBXN7, KCTD16, CDH8,
BNIP3P38, ARHGAP39, ADCY2, ARHGAP12, KRTAP10-8, R3HDM2P1, TIAL1, RP11-188I24.1, INTU, DAAM1, PCDHA4, FBXO11, RBM24, TACR3, RP11-448K10.1, KRTAP5-2, PARD3, KLHL13, PDE1A, PROX1, KLHL4, LDB2, ARL5AP3, RP11-580J4.1, OR11K1P,
GAPDHP48, AKAP9, GALNT8, FAT3, RP11-498M14.2, USP47, GPR62, CICP3, LCA5, NKAPD1, OR10A5, ZMYM4, PAF1, CACHD1, GABRA2, ADGRA3, WDR19, CNTN4, VEPH1, LSAMP, KRT18P27, GATAD2B, HRK, LRIG1, FAM168B
